Organism: Caenorhabditis elegans
Source: Alliance of Genome Resources disease annotations
Evidence codes: IEA electronic annotation

Associated genes (1):
- sem-5 (Sex muscle abnormal protein 5): implicated via orthology, IEA based on GRAP (Hsa), drk (Dme)

Disease: autosomal recessive nonsyndromic deafness 114
An autosomal recessive nonsyndromic deafness characterized by congenital profound sensorineural hearing loss that has material basis in homozygous or compound heterozygous mutation in the GRAP gene on chromosome 17p11.2.
Identifier: DOID:0111642
Synonyms: autosomal recessive deafness 114; DFNB114; hearing loss, autosomal recessive 114
Parent terms: is a autosomal recessive nonsyndromic deafness
